Organism: Homo sapiens
Source: Enrichr library Orphanet Augmented 2021
Set type: genes associated with a disease
Resource: http://www.orphadata.org/

Genes (101):
- ABCG8 (ATP binding cassette subfamily G member 8)
- ACACB (acetyl-CoA carboxylase beta)
- ACOX2 (acyl-CoA oxidase 2)
- ACSM5 (acyl-CoA synthetase medium chain family member 5)
- ADH1A (alcohol dehydrogenase 1A (class I), alpha polypeptide)
- ADH1B (alcohol dehydrogenase 1B (class I), beta polypeptide)
- ADH1C (alcohol dehydrogenase 1C (class I), gamma polypeptide)
- AGT (angiotensinogen)
- ALDH1L1 (aldehyde dehydrogenase 1 family member L1)
- ALDH2 (aldehyde dehydrogenase 2 family member)
- ALDOB (aldolase, fructose-bisphosphate B)
- AOC3 (amine oxidase copper containing 3)
- APLNR (apelin receptor)
- APOB (apolipoprotein B)
- APOC3 (apolipoprotein C3)
- APOE (apolipoprotein E)
- AQP1 (aquaporin 1 (Colton blood group))
- AQP7 (aquaporin 7)
- AZGP1 (alpha-2-glycoprotein 1, zinc-binding)
- C14orf180 (chromosome 14 open reading frame 180)
- C1QC (complement C1q C chain)
- C3 (complement C3)
- C4A (complement C4A (Chido/Rodgers blood group))
- C4B (complement C4B (Chido/Rodgers blood group))
- C6 (complement C6)
- CCL14 (C-C motif chemokine ligand 14)
- CES2 (carboxylesterase 2)
- CIDEC (cell death inducing DFFA like effector c)
- COBL (cordon-bleu WH2 repeat protein)
- COX4I2 (cytochrome c oxidase subunit 4I2)
- CYP3A4 (cytochrome P450 family 3 subfamily A member 4)
- CYP4F12 (cytochrome P450 family 4 subfamily F member 12)
- DPT (dermatopontin)
- EPHX1 (epoxide hydrolase 1)
- F10 (coagulation factor X)
- F11 (coagulation factor XI)
- FABP1 (fatty acid binding protein 1)
- FHL5 (four and a half LIM domains 5)
- FMO2 (flavin containing dimethylaniline monoxygenase 2)
- FP325317
- FXYD1 (FXYD domain containing ion transport regulator 1)
- GATM (glycine amidinotransferase)
- GJB1 (gap junction protein beta 1)
- GPD1 (glycerol-3-phosphate dehydrogenase 1)
- GPIHBP1 (glycosylphosphatidylinositol anchored high density lipoprotein binding protein 1)
- GPT (glutamic--pyruvic transaminase)
- GPX3 (glutathione peroxidase 3)
- HABP2 (hyaluronan binding protein 2)
- HJV (hemojuvelin BMP co-receptor)
- HLF (HLF transcription factor, PAR bZIP family member)
- HMGCS2 (3-hydroxy-3-methylglutaryl-CoA synthase 2)
- HYAL1 (hyaluronidase 1)
- ITGA7 (integrin subunit alpha 7)
- LBP (lipopolysaccharide binding protein)
- LDHD (lactate dehydrogenase D)
- LGI4 (leucine rich repeat LGI family member 4)
- MAOA (monoamine oxidase A)
- MAOB (monoamine oxidase B)
- MLXIPL (MLX interacting protein like)
- MOGAT2 (monoacylglycerol O-acyltransferase 2)
- MTARC2 (mitochondrial amidoxime reducing component 2)
- MTTP (microsomal triglyceride transfer protein)
- MYH14 (myosin heavy chain 14)
- NDRG2 (NDRG family member 2)
- NR0B2 (nuclear receptor subfamily 0 group B member 2)
- NR1H4 (nuclear receptor subfamily 1 group H member 4)
- NRAP (nebulin related anchoring protein)
- OTC (ornithine transcarbamylase)
- PCK1 (phosphoenolpyruvate carboxykinase 1)
- PFKFB1 (6-phosphofructo-2-kinase/fructose-2,6-biphosphatase 1)
- PHYH (phytanoyl-CoA 2-hydroxylase)
- PLA2G12B (phospholipase A2 group XIIB)
- PLA2G2A (phospholipase A2 group IIA)
- PLIN1 (perilipin 1)
- PLIN4 (perilipin 4)
- PPP1R1A (protein phosphatase 1 regulatory inhibitor subunit 1A)
- RARRES2 (retinoic acid receptor responder 2)
- RBP4 (retinol binding protein 4)
- RETSAT (retinol saturase)
- RGN (regucalcin)
- RNF128 (ring finger protein 128)
- S100A1 (S100 calcium binding protein A1)
- SEC16B (SEC16 homolog B, endoplasmic reticulum export factor)
- SELENOP (selenoprotein P)
- SEMA3G (semaphorin 3G)
- SERPINA5 (serpin family A member 5)
- SGK2 (serum/glucocorticoid regulated kinase 2)
- SLC28A1 (solute carrier family 28 member 1)
- SLC2A2 (solute carrier family 2 member 2)
- SLC51B (SLC51 subunit beta)
- SLCO2B1 (solute carrier organic anion transporter family member 2B1)
- SORBS1 (sorbin and SH3 domain containing 1)
- SPARCL1 (SPARC like 1)
- TEF (TEF transcription factor, PAR bZIP family member)
- THRSP (thyroid hormone responsive)
- TM4SF5 (transmembrane 4 L six family member 5)
- TMEM37 (transmembrane protein 37)
- TNS2 (tensin 2)
- TPPP2 (tubulin polymerization promoting protein family member 2)
- TSPAN8 (tetraspanin 8)
- USP2 (ubiquitin specific peptidase 2)

Set: Transient infantile hypertriglyceridemia and hepatosteatosis ORPHA:300293
